# slow movement

Organism: Mus musculus
Source: Mouse Genome Informatics, Mammalian Phenotype annotations of single-gene genotypes

decreased rate or speed of the coordinated movements executed with a purpose

Genes whose perturbation gives this phenotype (4):
- Akap11 (A kinase anchor protein 11): Akap11<tm1.2Jsco>/Akap11<tm1.2Jsco> PMID:27402760
- Reep1 (receptor accessory protein 1): Reep1<Gt(OST398247)Tigm>/Reep1<Gt(OST398247)Tigm> PMID:27638887
- Slc2a1 (solute carrier family 2 (facilitated glucose transporter), member 1): Slc2a1<Rgsc200>/Slc2a1<+> PMID:31399478
- Vps35 (VPS35 retromer complex component): Vps35<tm1.1Hlw>/Vps35<+> PMID:33257649

Identifier: MP:0020211
Parent terms: is a hypoactivity
